Organism: Mus musculus
Source: miEAA, miRBase Seed family mature

microRNAs (1):
mmu-miR-1958

microRNA set: AGGAAAG
